Organism: Homo sapiens
Source: miEAA, GO Annotations indirect mature

microRNAs (82):
hsa-let-7a-5p hsa-let-7b-5p hsa-let-7c-5p hsa-miR-1-3p hsa-miR-124-3p hsa-miR-132-3p hsa-miR-138-2-3p hsa-miR-149-5p hsa-miR-155-5p hsa-miR-181a-5p hsa-miR-181b-5p hsa-miR-181c-5p hsa-miR-181d-5p hsa-miR-193b-3p hsa-miR-21-5p hsa-miR-218-5p hsa-miR-221-3p hsa-miR-25-3p hsa-miR-3171 hsa-miR-3668 hsa-miR-376a-2-5p hsa-miR-3935 hsa-miR-410-3p hsa-miR-4262 hsa-miR-4267
hsa-miR-4482-3p hsa-miR-4635 hsa-miR-4643 hsa-miR-466 hsa-miR-4764-3p hsa-miR-4789-3p hsa-miR-4789-5p hsa-miR-487a-5p hsa-miR-487b-5p hsa-miR-493-5p hsa-miR-497-3p hsa-miR-5002-5p hsa-miR-505-3p hsa-miR-508-5p hsa-miR-526b-5p hsa-miR-548a-3p hsa-miR-548a-5p hsa-miR-548ab hsa-miR-548ad-5p hsa-miR-548ae-5p hsa-miR-548ak hsa-miR-548am-5p hsa-miR-548ap-5p hsa-miR-548aq-5p hsa-miR-548ar-3p
hsa-miR-548ar-5p hsa-miR-548as-5p hsa-miR-548au-5p hsa-miR-548av-5p hsa-miR-548ay-5p hsa-miR-548az-3p hsa-miR-548b-5p hsa-miR-548bb-5p hsa-miR-548c-5p hsa-miR-548d-5p hsa-miR-548e-3p hsa-miR-548f-3p hsa-miR-548h-5p hsa-miR-548i hsa-miR-548j-5p hsa-miR-548k hsa-miR-548l hsa-miR-548o-5p hsa-miR-548w hsa-miR-548y hsa-miR-5582-3p hsa-miR-559 hsa-miR-561-5p hsa-miR-618 hsa-miR-651-3p
hsa-miR-6512-5p hsa-miR-659-3p hsa-miR-6830-5p hsa-miR-766-3p hsa-miR-8054 hsa-miR-8485 hsa-miR-93-3p

microRNA set: positive regulation of viral transcription (GO:0050434)
